Organism: Mus musculus
Source: miEAA, miRWalk GO mature

microRNAs (4):
- mmu-miR-124-3p
- mmu-miR-149-5p
- mmu-miR-29a-3p
- mmu-miR-29b-3p

microRNA set: GO0001527 microfibril
